Transcription factor: STAT5B (signal transducer and activator of transcription 5B)
Species: Homo sapiens
Database: ChEA3 tissue library, cervix
Content: genes co-expressed with the factor in samples of this tissue

Co-expressed genes (300):
MTHFD1L, CPT1A, CSGALNACT1, PRMT3, NAT10, WDR45, XPO5, PHF8, HEATR6, FAM156A, TFRC, CHKA, GNL3L, MARS1, AARS1, CRTC3, ANGEL1, FAN1, SLC46A1, TUBGCP4, FAM86C2P, MBTPS2, DIS3L, ACAD9, HUWE1,
CPNE7, PARP6, DDX31, MYO1E, TRIM27, SF3B3, SPIN2A, SLC38A2, INTS10, NUP160, YY1P1, ARHGEF4, SPG11, IMPDH1P4, GOLGA8A, INO80, SLC27A2, SLC38A1, DMD, GTPBP2, MYO19, HEATR1, YY2, FANCI, MED14,
IGF1R, KAT2A, GEMIN5, RP11-293G6__B.8, RPSAP13, PDCD11, VN2R10P, CAD, DND1P1, ASXL1, GOLGA8B, XPOT, TOP3A, GARS1, ZXDC, RP11-365D9.1, CHDH, TYSND1, SMC1A, BMP5, SLC41A3, NCR3LG1, EIF5P2, LRRC37A4P, TBC1D31,
SPIN3, CDC6, MTRR, ANAPC7, FAAH2, SEMA6D, MTOR, TANC1, CDAN1, XPO6, ACACA, SLC39A14, SIK1, ZNF740, PFAS, CCNL2, GANAB, ERFE, ABCA3, STAT5A, MAP3K15, INTS4, ZNF182, RBBP7, NFATC2IP,
NLE1, MDN1, MSH3, RRP12, RP11-632K20.7, JADE3, RFT1, CH17-431G21.1, ELAPOR2, PHKA1, WNT10B, CHRFAM7A, AC138969.4, P4HTM, NEK9, CARS1, THSD4, CTPS1, ME3, OGT, MID1IP1, AC013444.1, LAMC3, YBX3, ZFYVE27,
TNFRSF10B, AGO2, MMS19, CTD-2651B20.4, CDRT4, TRPC4AP, ENTR1, CENPV, LIG3, ALDH18A1, MARCHF6, UTP20, MAP2K5, TSR1, BRCA1, NUP88, SLC22A5, SIM2, RP11-497H16.5, PPRC1, GRIPAP1, ADPGK, TMEM44, MYPN, AC243945.1,
NPC1, COL4A5, KLRC2, NPLOC4, KSR1, RP3-339A18.3, CAMKK1, SFMBT2, SMOC1, MYC, KRT8P39, HERC2P9, UBR4, CPLANE1, TRIM66, AP000769.1, LRP8, RNF121, FLNB, ANAPC1, POU6F2, LRRC41, SNRNP200, RDH10, HERC2,
CPSF7, NUP62CL, NUP188, NUP98, NNMT, DDB1, TRIB3, SNTB1, HIF1AN, INHBE, GAD1, VPS39, WDR3, ILF3, MTG1, RFWD3, THPO, POLG, KLRC3, FAM120C, MPI, NPEPL1, TUBG2, ZCCHC8, HERC2P3,
QSOX2, CRIM1, RP11-75A9.3, NOP2, DDX39B, USP11, RBM3, PHF12, GGT1, IQGAP1, KIAA1549, MCM3, IREB2, XPNPEP1, SLC12A7, IGHMBP2, ENOSF1, KCNK15, MYBBP1A, DMKN, KNDC1, USP9X, NSUN2, DNAH1, SLC16A13,
HERC2P2, SORT1, EIF4A1P8, VCL, ZDHHC16, NANOGP10, RBM39, ACCS, AHCTF1, CCNB1IP1P1, KIAA0753, POLR3E, TICRR, CES3, DKC1, ZNF496, FBXL4, EXOSC2, HEATR5A, PVR, MGA, VPS13D, ZZEF1, WDR27, POLR3A,
SP1, DDX12P, PPP1R26, SYBU, TUBGCP5, AFG3L2, TANC2, MAN2A2, CPS1, POLE, TENT4A, SPRN, BLTP3A, PRRC2B, SMG1P3, PPM1L, RCOR2, TRA2B, LSG1, GLCE, ACTR8, SLC9A8, NHS, MKS1, MACROH2A1,
FAM156B, GPR135, RP11-30L15.4, SYTL5, DERL3, GEMIN4, RBM22P4, DDIT4, AKR7A2P1, NAA40, POLA1, UTP25, PPP2R3B, NR2C2, TRRAP, PCK2, URB2, SARM1, RP3-363L9.1, KRT39, IARS1, SMYD4, WDR13, EGLN3P1, HECTD4
